Organism: Macaca mulatta
Source: Gene Ontology annotations
Aspect: cellular component
Evidence codes: IBA biological aspect of ancestor; IEA electronic annotation; ISS sequence or structural similarity

Genes annotated directly (7):
- AHI1 (Abelson helper integration site 1): located in, IEA; ISS
- APC (APC regulator of WNT signaling pathway): colocalizes with, IEA
- CTNND1 (catenin delta 1): located in, IEA | is active in, IBA | part of, IEA
- CXADR (CXADR Ig-like cell adhesion molecule): located in, IEA; ISS
- EHD4 (EH domain containing 4): is active in, IEA
- MICALL1 (MICAL like 1): is active in, IEA
- SMAD7 (SMAD family member 7): colocalizes with, IEA

Genes annotated directly: located in, IEA (54):
VEZT, MYO1E, RND1, TSPAN33, PLPP3, SSX2IP, TMEM47, DSC2, DSP, CDCA3, FLOT2, ZYX, BMPR2, JAG1, NEXN, CCDC85C, CRB1, TMEM204, SNAP23, ACTB, SH3BP1, MPP7, CYTH3, PLEKHA7, LOC716527,
CD99L2, FERMT2, FLOT1, NPHP1, MYH9, PPP1CA, EPB41L5, KIFC3, KLHL24, CDC42EP4, CCDC85B, DLL1, NDRG1, CNOT12, TBCD, WNK3, MPP3, TNK2, TLN1, DLG5, FRS2, TMIGD1, TJP2, VEGFA, NOTCH1,
PTPRM, NIBAN2, TRPV4, CCDC85A

Genes annotated directly: located in, IEA | is active in, IBA (16):
- CDH2 (cadherin 2)
- PDLIM7 (PDZ and LIM domain 7)
- FRMD4A (FERM domain containing 4A)
- ESAM (endothelial cell adhesion molecule)
- FRMD5 (FERM domain containing 5)
- JUP
- NECTIN1 (nectin cell adhesion molecule 1)
- CTNNB1 (catenin beta 1)
- ARVCF (ARVCF delta catenin family member)
- CTNNA1 (catenin alpha 1)
- VCL (vinculin)
- FRMD4B (FERM domain containing 4B)
- POF1B (POF1B actin binding protein)
- PARD3 (par-3 family cell polarity regulator)
- NF2 (NF2, moesin-ezrin-radixin like (MERLIN) tumor suppressor)
- WTIP (WT1 interacting protein)

Genes annotated directly: is active in, IBA | located in, IEA (18):
- CTNNA3 (catenin alpha 3)
- CDH5 (cadherin 5)
- JCAD (junctional cadherin 5 associated)
- PGM5 (phosphoglucomutase 5)
- NECTIN3 (nectin cell adhesion molecule 3)
- CDH1 (cadherin 1)
- MPP4 (MAGUK p55 scaffold protein 4)
- LIMD1 (LIM domain containing 1)
- CTNNA2 (catenin alpha 2)
- NECTIN4 (nectin cell adhesion molecule 4)
- AFDN
- PALS1 (protein associated with LIN7 1, MAGUK p55 family member)
- ADD1 (adducin 1)
- CDH3 (cadherin 3)
- FAT2 (FAT atypical cadherin 2)
- A0A1D5QGH4
- AJAP1
- PKP3 (plakophilin 3)

Genes annotated directly: is active in, IBA (50):
AJUBA CDH10 CDH11 CDH12 CDH13 CDH15 CDH17 CDH18 CDH19 CDH20 CDH22 CDH24 CDH26 CDH4 CDH6 CDH7 CDH8 CDH9 CELSR2 CELSR3 CTNND2 DCHS2 EZR FAT1 FAT4
HMCN1 LDB3 LOC714190 LRRC7 MAGI1 MAGI2 MAGI3 MSN PARD3B PDLIM1 PDLIM2 PDLIM3 PDLIM4 PDLIM5 PKP1 PKP2 PKP4 PPP1R13B PVR RDX SHROOM1 SHROOM2 SHROOM3 SHROOM4 TP53BP2

Further genes annotated to more specific terms (7):
- ACTN1 (actinin alpha 1)
- CAMSAP3 (calmodulin regulated spectrin associated protein family member 3)
- DLG1 (discs large MAGUK scaffold protein 1)
- LIN7A (lin-7 homolog A, crumbs cell polarity complex component)
- LIN7B (lin-7 homolog B, crumbs cell polarity complex component)
- LIN7C (lin-7 homolog C, crumbs cell polarity complex component)
- NECTIN2 (nectin cell adhesion molecule 2)

GO term: adherens junction
A cell-cell junction composed of the epithelial cadherin-catenin complex. The epithelial cadherins, or E-cadherins, of each interacting cell extend through the plasma membrane into the extracellular space and bind to each other. The E-cadherins bind to catenins on the cytoplasmic side of the membrane, where the E-cadherin-catenin complex binds to cytoskeletal components and regulatory and signaling molecules.
Identifier: GO:0005912
Synonyms: cell-cell adherens junction
Parent terms: is a cell-cell junction
Child terms with annotated genes: spot adherens junction (1); zonula adherens (7); MPP7-DLG1-LIN7 complex (5)
